# dpp8

Organism: Homo sapiens
Source: Harmonizome dataset GeneRIF Biological Term Annotations
Set type: biological term
Association: gene-biological term associations from literature-supported statements describing functions of genes
Measurement: association by literature curation

dipeptidyl-peptidase 8. This gene encodes a member of the peptidase S9B family, a small family of dipeptidyl peptidases that are able to cleave peptide substrates at a prolyl bond. The encoded protein shares similarity with dipeptidyl peptidase IV in that it is ubiquitously expressed, and hydrolyzes the same substrates. These similarities suggest that, like dipeptidyl peptidase IV, this protein may play a role in T-cell activation and immune function. Alternatively spliced transcript variants encoding different isoforms have been described. [provided by RefSeq, Jul 2008] (NCBI Entrez Gene Database, 54878)

Genes (4):
FAP, DPP9, DPP4, DPP8
